Organism: Caenorhabditis elegans
Source: Alliance of Genome Resources disease annotations
Evidence codes: IEA electronic annotation

Associated genes (2):
- spe-5 (V-type proton ATPase subunit B 2): implicated via orthology, IEA based on ATP6V1B2 (Hsa), Atp6v1b2 (Mmu)
- vha-12 (V-type proton ATPase subunit B 1): implicated via orthology, IEA based on ATP6V1B2 (Hsa), Atp6v1b2 (Mmu)

Disease: autosomal dominant congenital deafness with onychodystrophy
A syndrome that is characterized by autosomal dominant inheritance of congenital deafness and onychodystrophy and that has material basis in heterozygous mutation in the ATP6V1B2 gene on chromosome 8p21.
Identifier: DOID:0080720
Synonyms: AUTOSOMAL DOMINANT DEAFNESS - ONYCHODYSTROPHY SYNDROME; congenital deafness, and onychodystrophy, autosomal dominant; DDOD; DDOD syndrome
Parent terms: is a autosomal dominant disease; is a physical disorder; is a syndrome; is a Malformed Nails; is a Deafness; is a Tooth Abnormalities
